intermediate-density lipoprotein particle clearance
Sus scrofa, Gene Ontology annotations

The process in which a intermediate-density lipoprotein particle is removed from the blood via receptor-mediated endocytosis and its constituent parts degraded.

Identifier: GO:0071831
Synonyms: IDL clearance
Parent terms: is a triglyceride-rich lipoprotein particle clearance
Aspect: biological process
Evidence codes: IEA electronic annotation; ISS sequence or structural similarity

Genes annotated directly (1):
- APOE (apolipoprotein E): involved in, IEA; ISS
